Set: CHRNB1 IDG ionchannel ARCHS4 coexpression
Species: Homo sapiens
Database: Enrichr library ARCHS4 IDG Coexp
Set type: genes whose expression correlates most with the named gene across public RNA-seq samples
Resource: http://amp.pharm.mssm.edu/archs4

Genes (299):
MB, USP13, DHRS7C, TSLIG3C, RP11-451G4.2, MYLK3, TCAP, ENO3, CTC-281F24.3, MC2R, RBM24, RD3, SVIL, ANKLE1, BIN1, XIRP1, RP5-1000K24.2, MYOZ3, LRRC14B, ASB11, KASH5, ANKRD23, SPEG, YIPF7, FYCO1,
S100A1, SELENOW, PTP4A3, KCNA7, TXLNB, AC007325.4, RP11-312B8.2, CKMT2, PGAM2, TAC4, PERM1, ZNF19, AK1, SEMA6C, AMPD1, MYOD1, ASB12, DENND2C, MAMSTR, CAPN3, RILPL1, COX7A1, SMCO1, SCN4A, ADSS1,
HJV, ZNF106, CMYA5, CFL2, ABRA, HSPB3, KLHL30, DDIT4L, MLIP, ADGRF5P1, ACTA1, CKM, MSS51, PLIN5, SLC25A4, LHFPL5, SLC36A2, PGM1, LRRC2, MYMK, CHRNA1, CAP2, C1orf167, PDLIM3, FOXI2,
PLA2G4C, TMOD4, PROB1, TNNC1, NR2E1, MYOM3, FBXL2, ANKRD2, FOXL2NB, TPM2, PFKM, LRRC39, NOS1, STAC3, SMYD1, SYNPO2, FAM180B, DUSP26, FEM1A, PPP1R3A, METTL2B, TRIM7, HCAR1, MARCHF3, PHKG1,
CHRND, NOL11, TRIM72, MYH7, MYADML2, LRRC74B, DAPK2, HIGD1AP17, PRKAG3, MYOM1, ADRB3, KLHL31, TNNI2, NEB, RP1-130L23.1, TNNC2, NT5C1A, PLCD4, DCAKD, CYB5R1, ZNF527, DUSP29, LINC02898, MYBPC1, RP3-393P12.1,
KBTBD12, ATP1B4, TMEM38A, P2RX6, APOBEC2, SMTNL2, PPDPFL, LMCD1, MYH1, MYLK4, AAMDC, ASB18, ZNF506, RP11-722G7.1, FSD2, UNC45B, AC110926.4, C10orf71, ART3, CDH15, SPATA2P1, FBXO40, CASQ2, RP11-766F14.2, TNNT1,
PRKN, PFKFB1, RAPSN, UCP3, TMEM233, CAND2, NEXN, NLRP11, MYO18B, C4orf36, ALPK3, BEST1, ANKRD39, STYXL2, VGLL2, TRDN, FNDC5, ADPRHL1, XIRP2, LRRC20, MYOM2, PPP1R27, PACSIN3, RPL7P3, TMEM213,
TNNI1, FXYD1, RP11-12A20.7, SHISAL2A, RPL3L, TMEM143, JPH2, FITM1, ASB2, NRAP, LRRC30, TRIM54, SRPK3, OBSCN, ATP2A1, MYOZ2, RP1-302G2.5, CORO6, MYPN, CA3, PEBP4, MYOT, RYR1, PKD1L2, ST6GAL1,
LY6G6E, COX6A2, ASB10, ASB5, CHRNA10, CASQ1, SLN, PHYHD1, SYNPO2L, HSPB2-C11orf52, KCNJ12, RP11-34P1.1, MYF6, CAVIN4, KCNJ11, LDB3, ASB16, MYBPC2, PTGES3L, HSPB8, KLHL38, MYOG, TRIM63, CACNG1, GAMT,
NMRK1, MYLK2, CACNB1, PDE4C, TNPO1P2, KLHL40, NMRK2, RP11-551L14.4, COQ10A, PPP1R1C, FHL1, LBX1, HRC, DUSP13B, BNIP3P28, SGCA, SHISA4, MYL1, TNNT3, MYL11, CLCN1, FHL3, AC079753.4, C10orf53, MEF2C,
HHATL, COQ8A, FBP2, PLPP7, SMPX, PYGM, MYOZ1, CACNA1S, LMOD2, CFAP97D1, ART1, CHRNG, ACTN2, CSRP3, SGCG, TCEA3, SLC4A5, SYPL2, MYL2, MYBPH, GABRB2, MUSTN1, IDI2, PPP1R3C, MYL3,
MS4A2, MYL6B, RP11-307A17.2, RPS6KL1, KLHL41, TMEM52, KLHL34, TACC2, SMTNL1, TFAP4, RTN2, TMEM182, PKIA, ACTN3, AGL, SH3BGR, PKNOX1, KBTBD13, DES, VWA5B1, CTD-2521M24.4, JPH1, MYH2, SRL
